Organism: Gallus gallus
Source: Gene Ontology annotations
Aspect: biological process
Further genes annotated only to more specific terms: 313
Evidence codes: IEA electronic annotation

Genes annotated directly (1):
- NAF1: involved in, IEA

GO term: ribonucleoprotein complex biogenesis
A cellular process that results in the biosynthesis of constituent macromolecules, assembly, and arrangement of constituent parts of a complex containing RNA and proteins. Includes the biosynthesis of the constituent RNA and protein molecules, and those macromolecular modifications that are involved in synthesis or assembly of the ribonucleoprotein complex.
Identifier: GO:0022613
Synonyms: ribonucleoprotein complex biogenesis and assembly; RNA-protein complex biogenesis
Parent terms: is a cellular component biogenesis
Child terms with annotated genes: protein-RNA complex assembly (136); ribosome biogenesis (220); ribosomal large subunit biogenesis (62); ribosomal small subunit biogenesis (82)
